Gene set: lysophospholipid acyltransferase activity
Species: Homo sapiens
Database: Harmonizome dataset GO Molecular Function Annotations 2023
Description: Catalysis of the transfer of acyl groups from an acyl-CoA to a lysophospholipid. (Gene Ontology, GO_0071617)
Link: http://amigo.geneontology.org/amigo/term/GO:0071617
Set type: molecular function
Association: gene-molecular function associations from curated gene annotations
Measurement: association by literature curation

Genes (9):
- ABHD4 (abhydrolase domain containing 4, N-acyl phospholipase B)
- ABHD5 (abhydrolase domain containing 5, lysophosphatidic acid acyltransferase)
- LPCAT1 (lysophosphatidylcholine acyltransferase 1)
- LPCAT2 (lysophosphatidylcholine acyltransferase 2)
- LPCAT3 (lysophosphatidylcholine acyltransferase 3)
- LPGAT1 (lysophosphatidylglycerol acyltransferase 1)
- MBOAT2 (membrane bound glycerophospholipid O-acyltransferase 2)
- MBOAT7 (membrane bound acylglycerophosphatidylinositol O-acyltransferase MBOAT7)
- PNPLA3 (patatin like domain 3, 1-acylglycerol-3-phosphate O-acyltransferase)
